Aplasia/Hypoplasia of the optic nerve
Homo sapiens, Human Phenotype Ontology gene annotations

Identifier: HP:0008058
Synonyms: Absent/small optic nerve; Absent/underdeveloped optic nerve
Parent terms: is a Abnormal optic nerve morphology; is a Aplasia/Hypoplasia affecting the fundus
Child terms with annotated genes: Optic nerve hypoplasia (128); Optic disc hypoplasia (20); Optic nerve aplasia (7)

Genes with this phenotype in their diseases (2):
- RNF135 (ring finger protein 135): Overgrowth-macrocephaly-facial dysmorphism syndrome (ORPHA:137634, occasional)
- PRPS1 (phosphoribosyl pyrophosphate synthetase 1): X-linked intellectual disability-limb spasticity-retinal dystrophy-arginine vasopressin deficiency (ORPHA:423479, frequent)

Further genes annotated to more specific terms (143):
AASS, ALDH1A2, ALDH1A3, ANKRD11, APC, ARMC9, ARNT2, ARSL, ASNS, ATAD3A, B3GALNT2, BCL11A, CACNA1C, CASK, CCT3, CDC42BPB, CDON, CENPF, CEP85L, CHASERR, CHN1, COL25A1, CRPPA, DDHD2, DNMT3A,
DOT1L, EEFSEC, EIF4A2, EPG5, ERF, EXOC2, FAAP100, FANCB, FANCI, FDFT1, FDXR, FGFR1, FKRP, FKTN, FOXA2, FOXC1, FZD5, GABBR1, GATAD2B, GDF3, GDF6, GLI2, GLYCTK, GMPPB, GNPAT,
GPR161, GRIA4, HESX1, HMBS, HNRNPK, HNRNPU, IFT74, INPP4A, KCNK4, KDM6A, KIF14, KIF21A, KMT2D, KNSTRN, LAMB2, LARGE1, LHX3, LHX4, MAB21L1, MACF1, MAFB, MAP2K2, MAU2, MBTPS2, MED12,
MED16, MEF2C, NDE1, NEFL, NFIX, NR2F1, OTUD5, OTX2, PAX6, PHOX2A, PIK3CD, PLXNA1, POGZ, POLR3A, POMGNT1, POMK, POMT1, POMT2, POU1F1, PPP1CB, PPP2R1A, PROKR2, PROP1, PTBP1, PTF1A,
PTPN23, PUF60, RBSN, RECQL4, REL, RERE, RFX7, RNF113A, RNU4-2, ROBO1, RRAGC, RSPO2, RTTN, SALL4, SCN8A, SETD2, SIX6, SNAP29, SNF8, SON, SOX2, SOX3, SPOP, SRD5A3, STAG2,
TBC1D32, TBX4, TRIM44, TRIT1, TUBA1A, TUBA8, TUBB2B, TUBB3, WDR11, WNT3, WSB2, WT1, XPO1, YME1L1, ZFX, ZIC1, ZPR1, ZSWIM6
